Relations of Homo sapiens HIPK4 in MSigDB transcription factor motif sets, through Pathway Commons

HIPK4 has its expression controlled by LMO2; MAZ; TCF3.